Organism: Mus musculus
Source: miEAA, miRTarBase mature

microRNAs (1):
mmu-miR-1933-3p

microRNA set: Hes2
